# regulation of epidermis development

Organism: Gallus gallus
Source: Gene Ontology annotations
Aspect: biological process
Evidence codes: ISS sequence or structural similarity

Any process that modulates the frequency, rate or extent of epidermis development.

Genes annotated directly (1):
- NME2 (NME/NM23 nucleoside diphosphate kinase 2): involved in, ISS

Further genes annotated to more specific terms (24):
NCOA3 SFN MAFG BMP4 DSP COPS3 ROCK2 PKP1 TMEM79 OVOL3 EXTL3 DLL1 KDF1 PRKCH VDR SFRP4 NUMA1 ETV4 SRSF6 KLF7 MED1 MAFF MACROH2A2 SHOC2

Identifier: GO:0045682
Synonyms: regulation of epidermal development
Parent terms: is a regulation of developmental process
Regulates: regulates epidermis development
Child terms with annotated genes: regulation of epidermal cell differentiation (24); negative regulation of epidermis development (4); positive regulation of epidermis development (16)
